# response to hypoxia

Organism: Homo sapiens
Source: Gene Ontology annotations
Aspect: biological process
Evidence codes: IBA biological aspect of ancestor; IDA direct assay; IEA electronic annotation; IEP expression pattern; IMP mutant phenotype; ISS sequence or structural similarity; NAS non-traceable author statement

Any process that results in a change in state or activity of a cell or an organism (in terms of movement, secretion, enzyme production, gene expression, etc.) as a result of a stimulus indicating lowered oxygen tension. Hypoxia, defined as a decline in O2 levels below normoxic levels of 20.8 - 20.95%, results in metabolic adaptation at both the cellular and organismal level.

Genes annotated directly (65):
- CLDN3 (claudin 3): involved in, IEP PMID:15174142
- ALAS2 (5'-aminolevulinate synthase 2): involved in, IDA PMID:16234850
- HSP90B1 (heat shock protein 90 beta family member 1): involved in, IDA PMID:15620698
- PIN1 (peptidylprolyl cis/trans isomerase, NIMA-interacting 1): involved in, IDA PMID:25576397
- CBFA2T3 (CBFA2/RUNX1 partner transcriptional co-repressor 3): involved in, IDA PMID:23840896
- PLOD2 (procollagen-lysine,2-oxoglutarate 5-dioxygenase 2): involved in, IEP PMID:15174142
- CD24 (CD24 molecule): involved in, IEP PMID:15174142
- RYR1 (ryanodine receptor 1): involved in, IDA PMID:19120137
- MYOCD (myocardin): involved in, IMP PMID:19098903
- DDIT4 (DNA damage inducible transcript 4): involved in, IDA PMID:20166753; IBA; IEA
- PLEKHN1 (pleckstrin homology domain containing N1): involved in, IDA PMID:29531808; IBA
- WTIP (WT1 interacting protein): involved in, IDA PMID:22286099; IEA
- ANGPTL4 (angiopoietin like 4): involved in, NAS PMID:12707035; IEA
- HIF1A (hypoxia inducible factor 1 subunit alpha): acts upstream of or within, IDA PMID:11782478 | involved in, IMP PMID:12411310; IDA PMID:15261140; IDA PMID:18419598; IDA PMID:8756616; 1 more
- PRKAA1 (protein kinase AMP-activated catalytic subunit alpha 1): involved in, NAS PMID:8557660
- TGFB3 (transforming growth factor beta 3): involved in, IDA PMID:18156205; IEA
- NOS1 (nitric oxide synthase 1): involved in, IEP PMID:16276418
- TM9SF4 (transmembrane 9 superfamily member 4): involved in, IDA PMID:25961573
- SLC11A2 (solute carrier family 11 member 2): involved in, IEP PMID:18419598
- EGLN2 (egl-9 family hypoxia inducible factor 2): involved in, IDA PMID:11595184
- MT3 (metallothionein 3): involved in, IDA PMID:12763630
- ARNT2 (aryl hydrocarbon receptor nuclear translocator 2): involved in, IDA PMID:12239177; IEA
- CHRNA7 (cholinergic receptor nicotinic alpha 7 subunit): involved in, IDA PMID:12189247
- EGLN1 (egl-9 family hypoxia inducible factor 1): involved in, IDA PMID:16956324
- TH (tyrosine hydroxylase): involved in, IDA PMID:17520326
- CAV1 (caveolin 1): involved in, ISS
- DPP4 (dipeptidyl peptidase 4): involved in, IDA PMID:16670267
- TGFB2 (transforming growth factor beta 2): involved in, IMP PMID:12411310; IEA
- CHRNB2 (cholinergic receptor nicotinic beta 2 subunit): involved in, IDA PMID:12189247
- ADA (adenosine deaminase): involved in, IDA PMID:16670267
- FUNDC1 (FUN14 domain containing 1): acts upstream of or within, IMP PMID:22267086 | involved in, IDA PMID:22267086
- ARNT (aryl hydrocarbon receptor nuclear translocator): involved in, IDA PMID:8756616; IEA
- THBS1 (thrombospondin 1): involved in, NAS PMID:9304800
- LONP1 (lon peptidase 1, mitochondrial): involved in, IEP PMID:17418790; IEA
- HMOX2 (heme oxygenase 2): involved in, IDA PMID:15528406
- USF1 (upstream transcription factor 1): involved in, IMP PMID:12917334
- AJUBA (ajuba LIM protein): involved in, IDA PMID:22286099; IEA
- PLOD1 (procollagen-lysine,2-oxoglutarate 5-dioxygenase 1): involved in, IEP PMID:15174142
- BMP2 (bone morphogenetic protein 2): involved in, ISS
- ASCL2 (achaete-scute family bHLH transcription factor 2): involved in, IEP PMID:14561729
- COXFA4L2 (cytochrome c oxidase hypoxia associated subunit FA4L2): involved in, IDA PMID:22100406; IEA
- VEGFA (vascular endothelial growth factor A): involved in, IDA PMID:16490744; IBA
- PML (PML nuclear body scaffold): involved in, IDA PMID:16915281; IEA
- REST (RE1 silencing transcription factor): involved in, IDA PMID:27531581
- MIR223 (microRNA 223): involved in, IDA PMID:27121304
- SMAD4 (SMAD family member 4): involved in, IMP PMID:12411310
- UCP2 (uncoupling protein 2): involved in, IDA PMID:22292025; IEA
- ADAM17 (ADAM metallopeptidase domain 17): involved in, IDA PMID:18276953
- CIAO3 (cytosolic iron-sulfur assembly component 3): involved in, IDA PMID:16956324
- LIMD1 (LIM domain containing 1): involved in, IDA PMID:22286099; IEA
- CITED2 (Cbp/p300 interacting transactivator with ED-rich tail 2): involved in, IMP PMID:17906695; IDA PMID:9887100
- SMAD3 (SMAD family member 3): involved in, IMP PMID:12411310
- CHRNA4 (cholinergic receptor nicotinic alpha 4 subunit): involved in, IDA PMID:12189247
- CXCR4 (C-X-C motif chemokine receptor 4): involved in, IEP PMID:15174142
- ANG (angiogenin): involved in, IDA PMID:10999833; NAS PMID:15776477; IDA PMID:15979542; IDA PMID:16490744
- MMP2 (matrix metallopeptidase 2): involved in, IBA; IEA
- ALKBH5 (alkB homolog 5, RNA demethylase): involved in, IDA PMID:21264265
- ITPR2 (inositol 1,4,5-trisphosphate receptor type 2): involved in, IDA PMID:19120137; IEA
- EPAS1 (endothelial PAS domain protein 1): acts upstream of or within, IDA PMID:11782478
- KCNMA1 (potassium calcium-activated channel subfamily M alpha 1): involved in, IDA PMID:15528406
- SRF (serum response factor): involved in, IMP PMID:19098903
- EP300 (EP300 lysine acetyltransferase): involved in, IDA PMID:15261140; IDA PMID:9887100
- ITPR1 (inositol 1,4,5-trisphosphate receptor type 1): involved in, IDA PMID:19120137; IEA
- ENG (endoglin): involved in, IDA PMID:18156205
- NF1 (neurofibromin 1): involved in, ISS

Genes annotated directly: involved in, IEA (68):
- ABAT (4-aminobutyrate aminotransferase)
- ADORA1 (adenosine A1 receptor)
- ADSL (adenylosuccinate lyase)
- AGTRAP (angiotensin II receptor associated protein)
- ALAD (aminolevulinate dehydratase)
- ALAS1 (5'-aminolevulinate synthase 1)
- ANGPT2 (angiopoietin 2)
- APAF1 (apoptotic peptidase activating factor 1)
- ATP1B1 (ATPase Na+/K+ transporting subunit beta 1)
- BECN1 (beclin 1)
- BIRC2 (baculoviral IAP repeat containing 2)
- CA9 (carbonic anhydrase 9)
- CAPN2 (calpain 2)
- CASP3 (caspase 3)
- CASP9 (caspase 9)
- CAT (catalase)
- CAV3 (caveolin 3)
- CD38 (CD38 molecule)
- CFLAR (CASP8 and FADD like apoptosis regulator)
- CPT1A (carnitine palmitoyltransferase 1A)
- CREB1 (cAMP responsive element binding protein 1)
- CXCL12 (C-X-C motif chemokine ligand 12)
- CYBA (cytochrome b-245 alpha chain)
- CYGB (cytoglobin)
- CYP1A1 (cytochrome P450 family 1 subfamily A member 1)
- DIO3 (iodothyronine deiodinase 3)
- DRD2 (dopamine receptor D2)
- EDN1 (endothelin 1)
- EPO (erythropoietin)
- ERCC2 (ERCC excision repair 2, TFIIH core complex helicase subunit)
- F7 (coagulation factor VII)
- GRIA1 (glutamate ionotropic receptor AMPA type subunit 1)
- HSD11B2 (hydroxysteroid 11-beta dehydrogenase 2)
- ITGA2 (integrin subunit alpha 2)
- KCNA5 (potassium voltage-gated channel subfamily A member 5)
- LEP (leptin)
- LTA (lymphotoxin alpha)
- MAP3K7 (mitogen-activated protein kinase kinase kinase 7)
- MMP14 (matrix metallopeptidase 14)
- MT-CO1 (mitochondrially encoded cytochrome c oxidase I)
- MT-CO2 (mitochondrially encoded cytochrome c oxidase II)
- MT-ND2 (mitochondrially encoded NADH dehydrogenase 2)
- MT-ND4 (mitochondrially encoded NADH dehydrogenase 4)
- MT-ND5 (mitochondrially encoded NADH dehydrogenase 5)
- MTHFR (methylenetetrahydrofolate reductase)
- MYB (MYB proto-oncogene, transcription factor)
- NPPA (natriuretic peptide A)
- NPPC (natriuretic peptide C)
- PAK1 (p21 (RAC1) activated kinase 1)
- PDLIM1 (PDZ and LIM domain 1)
- PENK (proenkephalin)
- PKLR (pyruvate kinase L/R)
- POSTN (periostin)
- PPARA (peroxisome proliferator activated receptor alpha)
- PSEN2 (presenilin 2)
- RAD21 (RAD21 cohesin complex component)
- SLC2A1 (solute carrier family 2 member 1)
- SLC6A4 (solute carrier family 6 member 4)
- SOD2 (superoxide dismutase 2)
- STAT3 (signal transducer and activator of transcription 3)
- TFAM (transcription factor A, mitochondrial)
- TFRC (transferrin receptor)
- TGFB1 (transforming growth factor beta 1)
- TGFBR3 (transforming growth factor beta receptor 3)
- TNF (tumor necrosis factor)
- TRPV4 (transient receptor potential cation channel subfamily V member 4)
- UCP3 (uncoupling protein 3)
- VCAM1 (vascular cell adhesion molecule 1)

Genes annotated directly: involved in, IBA (5):
- VEGFC (vascular endothelial growth factor C)
- PGF (placental growth factor)
- NGB (neuroglobin)
- VEGFB (vascular endothelial growth factor B)
- VEGFD (vascular endothelial growth factor D)

Genes annotated directly: involved in, ISS; IEA (4):
- LOXL2 (lysyl oxidase like 2)
- BNIP3 (BCL2 interacting protein 3)
- RYR2 (ryanodine receptor 2)
- EGR1 (early growth response 1)

Further genes annotated to more specific terms (118):
SIRT4, MIR17, OPRD1, MIR146A, TERT, MIR210, TIGAR, STC1, MIR448, ATF4, ANKRD1, SCN2A, SLC29A1, HYOU1, RORA, CCNB1, MDM4, KCNK2, ATF2, TP53, NDRG1, PMAIP1, FABP1, SLC8A3, SIRT1,
MYC, MLST8, INHBA, PDK3, TREM2, PGK1, IRAK1, CBL, CASR, NOTCH1, UBQLN1, SUV39H2, ADAM15, MALAT1, CCNA2, E2F1, RTN4, MIR140, TWIST1, BMP7, RPTOR, MGARP, S100B, ERO1A, CBS,
GATA6, CA3, MIR20A, MPL, VHL, BAD, SLC2A4, PTGIS, MIR214, MTOR, NFE2L2, ENDOG, FMN2, ZFP36L1, NPEPPS, ADO, PDK1, EGLN3, RGCC, BNIP3L, SLC9A1, AQP1, JUND, HILPDA, FOS,
ADAM8, HP1BP3, PTPN1, MSTN, FAM162A, SIRT2, SUV39H1, DDR2, TBL2, PTGS2, NKX3-1, STUB1, PPARG, AK4, BBC3, LMNA, UCN3, PINK1, AIFM1, NONO, CLCA1, MIR106B, KCNK3, AQP3, FIS1,
CCND1, DNMT3A, HSP90AA1, ACAA2, SFRP1, FGFR2, KCND2, CPEB2, STC2, CPEB1, LCN2, MDM2, CYBB, ANGPT4, HIPK2, NOP53, MIR34A, P4HB

Identifier: GO:0001666
Synonyms: response to hypoxic stress; response to lowered oxygen tension
Parent terms: is a response to stress; is a response to decreased oxygen levels
Child terms with annotated genes: detection of hypoxia (2); cellular response to hypoxia (133); response to hypobaric hypoxia (3)
